NONHSAG004518
Homo sapiens, miEAA, NPInter mature

microRNAs (8):
hsa-miR-130a-3p, hsa-miR-181b-3p, hsa-miR-23a-3p, hsa-miR-23b-3p, hsa-miR-23c, hsa-miR-3167, hsa-miR-4262, hsa-miR-876-5p
